GO term: negative regulation of intestinal absorption
Species: Homo sapiens
Database: Gene Ontology annotations
Description: Any process that stops, prevents or reduces the frequency, rate or extent of intestinal absorption.
Identifier: GO:1904479
Synonyms: down regulation of intestinal absorption; down-regulation of intestinal absorption; downregulation of intestinal absorption
Parent terms: is a negative regulation of digestive system process; is a regulation of intestinal absorption
Regulates: negatively regulates intestinal absorption
Child terms with annotated genes: negative regulation of intestinal lipid absorption (2)
Aspect: biological process
Evidence codes: IMP mutant phenotype

Genes annotated directly (1):
- HAMP (hepcidin antimicrobial peptide): involved in, IMP PMID:12469120

Further genes annotated to more specific terms (2):
- ABCG8 (ATP binding cassette subfamily G member 8)
- ABCG5 (ATP binding cassette subfamily G member 5)
